Compound: PD230215
Species: Homo sapiens
Database: Probes & Drugs

Targets (9):
- ALDH1A1 (aldehyde dehydrogenase 1 family member A1): biochemical pActivity 4.6
- GAA (alpha glucosidase): biochemical pActivity 4.45
- GLA (galactosidase alpha): biochemical pActivity 4.5
- KDM4E (lysine demethylase 4E): biochemical pActivity 4.55
- KMT2A (lysine methyltransferase 2A): biochemical pActivity 4.6
- MAPK1 (mitogen-activated protein kinase 1): biochemical pActivity 4.4
- MAPT (microtubule associated protein tau): biochemical pActivity 4.6
- MEN1 (menin 1): biochemical pActivity 4.6
- SKA: biochemical pActivity 6.31
